PRDM8 (PR/SET domain 8)
Homo sapiens, ChEA3 tissue library, upper GI

Content: genes co-expressed with the factor in samples of this tissue

Co-expressed genes (300):
ZNF324B, PIGCP1, IPO7P1, PIK3R5, BMPR1AP1, CPNE9, ANKRD26P4, NLRP6, AC007325.3, AC023491.1, CTD-2015B23.2, PGGT1BP1, RP11-26H16.4, NPIPB8, RP4-781L3.1, PROS2P, TGM7, HNRNPKP2, TAS1R1, PKHD1L1, RP4-725G10.3, PPP1R14D, SLC43A3, TLDC2, RPTN,
TMSB4Y, KLHL2P1, CILP, HERC2P10, FCRLB, POM121B, CORO6, AC007318.5, RPL23AP17, RP11-540D14.8, MROH7-TTC4, TBX5, AGTR1, LY75-CD302, ATP8B2, IL18R1, RP4-775C13.1, CHADL, RP5-877J2.1, PDCD6IPP1, GNLY, EEF1A1P3, DNASE1L1, KCNG3, NUS1P1,
DPY19L1P2, PITX2, ZC3H11B, TMEM170B, GPAT3, GCH1, B3GALT4, IL24, AC009065.1, TCAF1P1, SGMS2, MSNP1, SLC10A6, CTD-2554C21.1, ARHGAP10, TNFRSF10D, MAMDC2, AC069368.3, ZBTB47, DNM1P47, F8, SAP30L, CCN3, STAT5B, SH3PXD2B,
RP11-174O3.3, ZNF319, RP11-488C13.1, SLC43A1, FASTKD4, LONRF3, AL513122.2, RP11-514O12.4, ICAM5, LATS2, SYS1-DBNDD2, BCL6B, PGR, P2RX1, IRF9, PTPN22, RAB11FIP3, CACNA1C, PLPP7, TACR2, CCT6A2P, PTPN18, KLHL11, ITGAM, CSF2RB,
LINC01556, TKTL1, LTB4R, ZNF602P, TERF1P1, TPI1P1, STARD8, HMGN1P15, CMKLR1, RP11-119H12.4, SUN2, LPA, CYBRD1, SMTN, PODXL, CD4, PCGF5, GIMAP8, RGS18, FZD4, C3, PLB1, RP11-713H12.1, PALLD, TBX22,
BBC3, RASA4DP, SHF, MFAP3L, PKD1P5, COL4A6, AC073052.1, PVRIG, ASIC1, KLHDC7B, CITED2, PTPRB, FOXD1, TMEM229B, BCL2A1, SPDYA, CD69, ZYX, HS6ST1P1, CTD-3138B18.4, GPX3, PRUNE2, STX1B, MS4A4A, EEF1B2P8,
HMCN1, KIF13A, ST8SIA6, CRY2, NIF3L1, AOX1, NIM1K, C4B_2, TACC1, ZNF106, TLN1, P2RY10, UBASH3B, ACP5, KLF17, CLDN16, ADAM19, SLC27A6, IRAK3, ANTXR2, MFHAS1, PIWIL4, ATP10A, TGFBR1, KCNAB1,
RP11-1060J15.3, GTF2IRD2P1, AKT3, ACP2, GCOM1, NT5DC3, FGL2, MYBL1, SFRP5, ADD1, PPP1R37, HSPB7, SYNPO2, TGFBR2, APOBEC3F, TNFRSF10C, PGM5, COL15A1, LRP1, MYO1F, DOCK2, SOD3, RP11-41L14.1, KANSL1L, FKBP5,
FMN1, HIPK3, FRMPD1, CEBPD, LAMA2, CACNA1H, DAAM2, ZNF428, WDR37, SORBS1, CHRDL1, PRELP, FAM53B, IRAG1, TXNDC11, TMEM252, ADARB1, MRC1, ATL3, TNS1, RPL21, NFIC, CARMIL2, AOC3, TMTC1,
TRIM25, RPL6P27, IQSEC1, RPS6KA2, CITED4, IL2RA, RPL23A, NRP2, ARHGEF17, MS4A6A, VAC14, DOCK11, RPS10P3, PDK4, NPM1P14, DCST2, TPM2, TLR4, DCP2, LPP, ADPRH, EDEM1, THBD, CCDC69, ADCY9,
C4A, TGIF1, EPHA7, PTGER2, TOB1, TSC22D3, TRO, ABL1, EVX2, VWF, RAB3IL1, CAMSAP2, MOGS, ETF1, USP31, MAOA, SHKBP1, ZNF217, GSN, BTC, F13A1, KLHL21, TNXB, SOCS7, CBX7,
WASH6P, PPP1R12B, SAMHD1, HSPG2, FCGR2C, JPH2, JCAD, LIMCH1, MYH11, PDIA3P1, DMD, RP4-682C21.2, ITGA5, RP11-504P24.5, LLPAC-136A2.1, KANK2, MTND2P11, RP11-395M19.1, OLIG3, SERPINA12, RBMX, ITPKB, WWTR1, RP11-51C14.1, RP11-1079K10.1
